Gene set: SALIVA
Species: Homo sapiens
Database: Enrichr library TISSUES Curated 2025
Set type: genes or proteins expressed in a tissue or cell type
Resource: https://tissues.jensenlab.org/Search

Genes (56):
AFM CST2 DMBT1 JCHAIN AZGP1 DSG3 WFDC2 MUC7 GOLM1 TIMP1 PRB2 HTN1 ORM1 SMR3B LPO BPIFB2 BPNT1 CST3 CST4 LGALS3BP BPIFA2 C4B DSC3 CST8 SPRR3
HPX LCN2 PRH1 HTN3 CEACAM5 PIGR PRB4 MUC5B CST1 CLU DSG1 DLC1 THBS1 LACRT DNER MPO OPRPN AHSG TCN1 CLCA4 FCGBP RBL1 PRB3 LRG1 TF
CST5 FAM3D APOH PRH2 CEACAM6 CEACAM8
